osteosclerotic metaphyseal dysplasia
Xenopus laevis, Alliance of Genome Resources disease annotations

A metaphyseal dysplasia that is characterized by distinctive radiographic changes, including osteosclerosis localized predominantly to the metaphyses of the long bones and that has material basis in homozygous mutation in the LRRK1 gene on chromosome 15q26.

Identifier: DOID:0081111
Synonyms: LRRK1-RELATED CONDITION; OSMD
Parent terms: is a autosomal recessive disease; is a metaphyseal dysplasia; is a osteosclerosis; is a Muscle Hypotonia; is a Developmental Disabilities
Evidence codes: IEA electronic annotation

Associated genes (1):
- lrrk1.L (leucine-rich repeat kinase 1 L homeolog): implicated via orthology, IEA based on LRRK1 (Hsa)
